Gene set: increased CD4-positive, CD25-positive, alpha-beta regulatory T cell number
Species: Mus musculus (genes given as human orthologs)
Database: Harmonizome dataset IMPC Knockout Mouse Phenotypes
Description: a greater number of the CD4-positive, CD25-positive T cell subset which regulates overall immune responses as well as the responses of other T cell subsets through direct cell-cell contact and cytokine release (Mammalian Phenotype Ontology, MP_0010168)
Set type: phenotype
Association: gene-phenotype associations from phenotyping studies of knockout mice
Measurement: association by various assays depending on phenotype

Genes (10):
ARPC1B COG6 DPH6 DUOXA2 HBS1L LTN1 MMP20 SACK1H SIK3 SPRED1
